# hsa-miR-3917

Organism: Homo sapiens
Source: Harmonizome dataset TargetScan Predicted Nonconserved microRNA Targets
Set type: microRNA
Association: target gene-microRNA associations predicted using nonconserved miRNA seed sequences
Measurement: association by computational motif search

Genes (80):
- SH3KBP1 (SH3 domain containing kinase binding protein 1)
- HNMT (histamine N-methyltransferase)
- TTC7B (tetratricopeptide repeat domain 7B)
- CSF2RB (colony stimulating factor 2 receptor subunit beta)
- ATG14 (autophagy related 14)
- JUN (Jun proto-oncogene, AP-1 transcription factor subunit)
- CD34 (CD34 molecule)
- BRF1 (BRF1 general transcription factor IIIB subunit)
- B3GALT6 (beta-1,3-galactosyltransferase 6)
- PDGFA (platelet derived growth factor subunit A)
- SMARCC1 (SWI/SNF related BAF chromatin remodeling complex subunit C1)
- ARHGEF18 (Rho/Rac guanine nucleotide exchange factor 18)
- LCMT2 (leucine carboxyl methyltransferase 2)
- SLCO3A1 (solute carrier organic anion transporter family member 3A1)
- FADS2 (fatty acid desaturase 2)
- MCMDC2 (minichromosome maintenance domain containing 2)
- ELAC2 (elaC ribonuclease Z 2)
- EPHB6 (EPH receptor B6)
- MS4A10 (membrane spanning 4-domains A10)
- DCAF4L1 (DDB1 and CUL4 associated factor 4 like 1)
- GAS6 (growth arrest specific 6)
- CHRNG (cholinergic receptor nicotinic gamma subunit)
- TNNI1 (troponin I1, slow skeletal type)
- ADCY1 (adenylate cyclase 1)
- RXRA (retinoid X receptor alpha)
- BAIAP2L2 (BAR/IMD domain containing adaptor protein 2 like 2)
- CDIPT (CDP-diacylglycerol--inositol 3-phosphatidyltransferase)
- KCTD15 (potassium channel tetramerization domain containing 15)
- SHPRH (SNF2 histone linker PHD RING helicase)
- USP9X (ubiquitin specific peptidase 9 X-linked)
- ZMAT4 (zinc finger matrin-type 4)
- PRSS46P (serine protease 46, pseudogene)
- TSPAN10 (tetraspanin 10)
- NYX (nyctalopin)
- KCNC4 (potassium voltage-gated channel subfamily C member 4)
- MNX1 (motor neuron and pancreas homeobox 1)
- FOXF1 (forkhead box F1)
- CERT1 (ceramide transporter 1)
- SHANK2 (SH3 and multiple ankyrin repeat domains 2)
- ENC1 (ectodermal-neural cortex 1)
- ASH2L (ASH2 like, histone lysine methyltransferase complex subunit)
- SFMBT1 (Scm like with four mbt domains 1)
- AFDN (afadin, adherens junction formation factor)
- GDPD4 (glycerophosphodiester phosphodiesterase domain containing 4)
- HEG1 (heart development protein with EGF like domains 1)
- TSPAN5 (tetraspanin 5)
- SLC10A2 (solute carrier family 10 member 2)
- NLRC3 (NLR family CARD domain containing 3)
- PITX1 (paired like homeodomain 1)
- ZKSCAN2 (zinc finger with KRAB and SCAN domains 2)
- DYNC1LI2 (dynein cytoplasmic 1 light intermediate chain 2)
- ZSCAN2 (zinc finger and SCAN domain containing 2)
- KNDC1 (kinase non-catalytic C-lobe domain containing 1)
- PPP2R2D (protein phosphatase 2 regulatory subunit Bdelta)
- PACRG (parkin coregulated)
- WNT4 (Wnt family member 4)
- ZNF648 (zinc finger protein 648)
- ZNF28 (zinc finger protein 28)
- ZNF808 (zinc finger protein 808)
- MYO9B (myosin IXB)
- XAGE5 (X antigen family member 5)
- WDFY2 (WD repeat and FYVE domain containing 2)
- GNAZ (G protein subunit alpha z)
- SPPL2A (signal peptide peptidase like 2A)
- LGI4 (leucine rich repeat LGI family member 4)
- NFATC2 (nuclear factor of activated T cells 2)
- OPRM1 (opioid receptor mu 1)
- CCL19 (C-C motif chemokine ligand 19)
- IL18RAP (interleukin 18 receptor accessory protein)
- MCM3 (minichromosome maintenance complex component 3)
- RBM20 (RNA binding motif protein 20)
- IL27RA (interleukin 27 receptor subunit alpha)
- VIT (vitrin)
- CAND2 (cullin associated and neddylation dissociated 2 (putative))
- ZNF324B (zinc finger protein 324B)
- ZFTRAF1 (zinc finger TRAF-type and ring finger containing 1)
- FAN1 (FANCD2 and FANCI associated nuclease 1)
- RANGAP1 (Ran GTPase activating protein 1)
- GGCX (gamma-glutamyl carboxylase)
- CAVIN1 (caveolae associated protein 1)

Link: http://www.targetscan.org/cgi-bin/targetscan/vert_70/targetscan.cgi?mirg=hsa-miR-3917
